HIF1A (hypoxia inducible factor 1 subunit alpha) (part 3 of 5)
Homo sapiens, TFLink, small- and large-scale evidence

Targets, continued:
ITGBL1, ITIH1, ITIH4, ITIH5, ITK, ITLN2, ITM2B, ITM2C, ITPA, ITPK1, ITPKA, ITPKB, ITPKC, ITPR1, ITPR2, ITPR3, ITPRID2, ITPRIP, ITPRIPL2, ITSN1, ITSN2, IVD, IVL, IVNS1ABP, IWS1,
IYD, IZUMO1, IZUMO1R, IZUMO2, IZUMO4, JADE1, JADE2, JADE3, JAG1, JAG2, JAGN1, JAK1, JAK2, JAK3, JAKMIP1, JAKMIP2, JAM2, JAM3, JAML, JARID2, JAZF1, JCAD, JDP2, JHY, JKAMP,
JMJD1C, JMJD4, JMJD6, JMJD7, JMJD8, JMY, JOSD1, JOSD2, JPH1, JPH2, JPH3, JPT1, JPT2, JRK, JRKL, JSRP1, JTB, JUN, JUNB, JUND, JUP, KALRN, KANK1, KANK2, KANK3,
KANSL1, KANSL1L, KANSL2, KANSL3, KANTR, KARS1, KAT14, KAT2A, KAT2B, KAT5, KAT6A, KAT6B, KAT7, KAT8, KATNA1, KATNAL1, KATNAL2, KATNB1, KATNBL1, KATNIP, KAZALD1, KAZN, KBTBD11, KBTBD2, KBTBD3,
KBTBD4, KBTBD6, KBTBD7, KBTBD8, KCMF1, KCNA1, KCNA10, KCNA2, KCNA4, KCNA5, KCNA7, KCNAB1, KCNAB2, KCNAB3, KCNB1, KCNB2, KCNC1, KCNC3, KCNC4, KCND1, KCND2, KCND3, KCNE1, KCNE2, KCNE4,
KCNF1, KCNG1, KCNG2, KCNG3, KCNG4, KCNH1, KCNH2, KCNH3, KCNH4, KCNH5, KCNH6, KCNH7, KCNH8, KCNIP1, KCNIP2, KCNIP3, KCNIP4, KCNJ1, KCNJ10, KCNJ11, KCNJ12, KCNJ13, KCNJ15, KCNJ16, KCNJ2,
KCNJ3, KCNJ4, KCNJ5, KCNJ5-AS1, KCNJ6, KCNK1, KCNK10, KCNK12, KCNK13, KCNK15, KCNK2, KCNK3, KCNK4, KCNK5, KCNK6, KCNK7, KCNK9, KCNMA1, KCNMB2, KCNMB3, KCNMB4, KCNN1, KCNN2, KCNN3, KCNN4,
KCNQ1, KCNQ2, KCNQ3, KCNQ4, KCNQ5, KCNS2, KCNS3, KCNT1, KCNT2, KCNV1, KCP, KCTD1, KCTD10, KCTD11, KCTD12, KCTD13, KCTD14, KCTD15, KCTD16, KCTD17, KCTD18, KCTD19, KCTD2, KCTD20, KCTD21,
KCTD3, KCTD5, KCTD6, KCTD7, KCTD8, KCTD9, KDELR1, KDELR2, KDELR3, KDF1, KDM1A, KDM1B, KDM2A, KDM2B, KDM3A, KDM3B, KDM4A, KDM4B, KDM4C, KDM4D, KDM4E, KDM5A, KDM5B, KDM5C, KDM6A,
KDM6B, KDM7A, KDM8, KDR, KDSR, KEAP1, KERA, KGD4, KHDC1, KHDC4, KHDRBS1, KHDRBS2, KHDRBS3, KHK, KHNYN, KHSRP, KIAA0040, KIAA0232, KIAA0319, KIAA0319L, KIAA0408, KIAA0513, KIAA0586, KIAA0753, KIAA0825,
KIAA0930, KIAA1143, KIAA1191, KIAA1210, KIAA1217, KIAA1328, KIAA1549, KIAA1549L, KIAA1586, KIAA1671, KIAA1958, KIAA2013, KICS2, KIDINS220, KIF11, KIF12, KIF13A, KIF13B, KIF14, KIF15, KIF16B, KIF17, KIF18A, KIF18B, KIF19,
KIF1A, KIF1B, KIF1C, KIF20A, KIF20B, KIF21A, KIF21B, KIF22, KIF23, KIF25, KIF26A, KIF26B, KIF27, KIF2A, KIF2B, KIF2C, KIF3A, KIF3B, KIF3C, KIF4A, KIF5A, KIF5B, KIF5C, KIF6, KIF7,
KIF9, KIFAP3, KIFBP, KIFC1, KIFC2, KIFC3, KIN, KIR2DL1, KIR3DX1, KIRREL1, KIRREL2, KIRREL3, KITLG, KIZ, KL, KLC1, KLC2, KLC3, KLC4, KLF10, KLF11, KLF13, KLF14, KLF15, KLF16,
KLF18, KLF2, KLF3, KLF4, KLF5, KLF6, KLF7, KLF8, KLHDC1, KLHDC10, KLHDC2, KLHDC3, KLHDC4, KLHDC7A, KLHDC7B, KLHDC8A, KLHDC8B, KLHDC9, KLHL11, KLHL12, KLHL17, KLHL18, KLHL2, KLHL20, KLHL21,
KLHL22, KLHL23, KLHL24, KLHL25, KLHL26, KLHL27, KLHL28, KLHL29, KLHL3, KLHL31, KLHL32, KLHL33, KLHL35, KLHL36, KLHL38, KLHL4, KLHL40, KLHL42, KLHL5, KLHL6, KLHL7, KLHL8, KLHL9, KLK1, KLK10,
KLK12, KLK13, KLK15, KLK2, KLK3, KLK4, KLK6, KLK8, KLKB1, KLLN, KLRB1, KLRC1, KLRC2, KLRC3, KLRC4, KLRC4-KLRK1, KLRD1, KLRF2, KLRG1, KLRG2, KLRK1, KMO, KMT2A, KMT2B, KMT2C,
KMT2D, KMT2E, KMT5A, KMT5B, KMT5C, KNDC1, KNG1, KNL1, KNOP1, KNSTRN, KNTC1, KPNA1, KPNA2, KPNA3, KPNA4, KPNA5, KPNA6, KPNA7, KPNB1, KPRP, KPTN, KRABD1, KRABD2, KRABD3, KRABD4,
KRABD5, KRAS, KRCC1, KREMEN1, KREMEN2, KRI1, KRIT1, KRR1, KRT10, KRT10-AS1, KRT13, KRT15, KRT16, KRT17, KRT18, KRT19, KRT222, KRT23, KRT24, KRT3, KRT36, KRT37, KRT4, KRT5, KRT6A,
KRT6B, KRT6C, KRT7, KRT71, KRT75, KRT77, KRT78, KRT79, KRT8, KRT80, KRT81, KRT85, KRT86, KRT9, KRTAP1-3, KRTAP10-1, KRTAP10-2, KRTAP10-4, KRTAP10-5, KRTAP10-6, KRTAP10-9, KRTAP12-1, KRTAP12-2, KRTAP12-3, KRTAP13-1,
KRTAP19-1, KRTAP19-3, KRTAP19-5, KRTAP19-6, KRTAP2-3, KRTAP2-4, KRTAP20-2, KRTAP20-4, KRTAP21-3, KRTAP29-1, KRTAP3-1, KRTAP4-1, KRTAP4-2, KRTAP4-4, KRTAP4-5, KRTAP4-6, KRTAP4-9, KRTAP5-10, KRTAP5-5, KRTAP5-6, KRTAP5-7, KRTAP5-8, KRTAP5-9, KRTAP6-1, KRTAP6-2,
KRTAP9-6, KRTCAP2, KRTDAP, KSR1, KSR2, KTI12, KTN1, KXD1, KY, KYAT1, KYAT3, KYNU, L1CAM, L2HGDH, L3HYPDH, L3MBTL1, L3MBTL2, L3MBTL3, L3MBTL4, LACC1, LACRT, LACTB, LACTB2, LACTBL1, LAD1,
LAGE3, LALBA, LAMA1, LAMA2, LAMA3, LAMA4, LAMA5, LAMB1, LAMB2, LAMB3, LAMB4, LAMC1, LAMC2, LAMC3, LAMP1, LAMP2, LAMP3, LAMTOR1, LAMTOR2, LAMTOR3, LAMTOR4, LAMTOR5, LANCL1, LANCL2, LANCL3,
LAP3, LAPTM4A, LAPTM4B, LARGE1, LARGE2, LARP1, LARP1B, LARP4, LARP4B, LARP6, LARP7, LARS1, LARS2, LAS1L, LASP1, LASP1NB, LAT2, LATS1, LATS2, LAYN, LBH, LBHD1, LBHD2, LBP, LBR,
LBX1, LBX2, LCA5, LCA5L, LCE1B, LCE1F, LCE2A, LCE3A, LCE3D, LCE3E, LCK, LCLAT1, LCMT1, LCMT2, LCN1, LCN10, LCN12, LCN15, LCN2, LCN6, LCN8, LCOR, LCORL, LCP1, LCP2,
LCT, LCTL, LDAF1, LDAH, LDB1, LDB2, LDB3, LDHA, LDHB, LDHC, LDHD, LDLR, LDLRAD1, LDLRAD3, LDLRAD4, LDLRAP1, LDOC1, LEF1, LEKR1, LEMD1, LEMD2, LEMD3, LENEP, LENG1, LENG8,
LEO1, LEP, LEPR, LEPROT, LEPROTL1, LETM1, LETM2, LETMD1, LFNG, LGALS1, LGALS12, LGALS2, LGALS3, LGALS3BP, LGALS8, LGALSL, LGI2, LGI3, LGI4, LGMN, LGR4, LGR5, LGR6, LGSN, LHB,
LHFPL1, LHFPL2, LHFPL3, LHFPL4, LHFPL5, LHFPL6, LHPP, LHX1, LHX2, LHX4, LHX5, LHX6, LHX8, LHX9, LIAS, LIAT1, LIF, LIFR, LIG1, LIG3, LIG4, LILRA1, LILRB1, LILRB2, LIMA1,
LIMCH1, LIMD1, LIMD2, LIME1, LIMK1, LIMK2, LIMS1, LIMS2, LIN28A, LIN37, LIN52, LIN54, LIN7A, LIN7B, LIN7C, LIN9, LINC02693, LINC02694, LINC02961, LINC03040, LINC03041, LINC03042, LINC03043, LINGO1, LINS1,
LIPA, LIPE, LIPG, LIPH, LIPM, LIPN, LIPT1, LIPT2, LITAF, LITAFD, LIX1, LIX1L, LKAAEAR1, LLGL1, LLGL2, LLPH, LMAN1, LMAN1L, LMAN2, LMAN2L, LMBR1, LMBR1L, LMBRD1, LMBRD2, LMCD1,
LMF1, LMF2, LMLN, LMNA, LMNB1, LMNB2, LMNTD1, LMNTD2, LMO1, LMO2, LMO3, LMO4, LMO7, LMO7DN, LMOD1, LMTK1, LMTK2, LMTK3, LMX1A, LMX1B, LNP1, LNPEP, LNPK, LNX1, LNX2,
LOC100505841, LOC102723971, LOC102724159, LOC102724594, LOC112694756, LOC114841037, LOC402624, LOC440313, LOC441493, LOC645967, LOC730098, LONP1, LONP2, LONRF1, LONRF3, LOX, LOXHD1, LOXL1, LOXL2, LOXL3, LOXL4, LPAR1, LPAR2, LPAR5, LPAR6,
LPCAT1, LPCAT2, LPCAT3, LPCAT4, LPGAT1, LPIN1, LPIN2, LPIN3, LPL, LPO, LPP, LPXN, LRAT, LRATD1, LRATD2, LRBA, LRCH1, LRCH3, LRCH4, LRCOL1, LRFN2, LRFN3, LRFN4, LRFN5, LRGUK,
LRIF1, LRIG1, LRIG2, LRIG3, LRMDA, LRP1, LRP10, LRP11, LRP12, LRP1B, LRP2, LRP2BP, LRP3, LRP4, LRP5, LRP5L, LRP6, LRP8, LRPAP1, LRPPRC, LRR1, LRRC1, LRRC10, LRRC10B, LRRC14,
LRRC14B, LRRC15, LRRC17, LRRC2, LRRC20, LRRC23, LRRC24, LRRC25, LRRC26, LRRC27, LRRC28, LRRC3, LRRC31, LRRC34, LRRC36, LRRC37A3, LRRC37B, LRRC38, LRRC3C, LRRC4, LRRC40, LRRC41, LRRC42, LRRC43, LRRC45,
LRRC46, LRRC47, LRRC49, LRRC4B, LRRC4C, LRRC52, LRRC55, LRRC56, LRRC57, LRRC58, LRRC59, LRRC61, LRRC63, LRRC66, LRRC69, LRRC7, LRRC71, LRRC74B, LRRC75A, LRRC75B, LRRC8A, LRRC8B, LRRC8C, LRRC8D, LRRC8E,
LRRC9, LRRCC1, LRRD1, LRRFIP1, LRRFIP2, LRRIQ1, LRRIQ3, LRRIQ4, LRRK1, LRRK2, LRRN1, LRRN2, LRRN3, LRRN4, LRRTM1, LRRTM3, LRRTM4, LRSAM1, LRTM1, LRTM2, LRTOMT, LRWD1, LSAMP, LSG1, LSM1,
LSM10, LSM11, LSM12, LSM14A, LSM14B, LSM2, LSM3, LSM4, LSM5, LSM6, LSM7, LSM8, LSMEM1, LSP1, LSR, LSS, LTA4H, LTAP1, LTB4R, LTB4R2, LTBP1, LTBP2, LTBP3, LTBP4, LTBR,
LTC4S, LTF, LTK, LTN1, LTO1, LTV1, LUC7L, LUC7L2, LUC7L3, LUM, LURAP1, LURAP1L, LUZP1, LUZP2, LVRN, LXN, LY6D, LY6E, LY6G5C, LY6G6D, LY6G6E, LY6H, LY6K, LY75, LY9,
LYAR, LYL1, LYN, LYNX1, LYPD1, LYPD3, LYPD4, LYPD5, LYPD6, LYPD6B, LYPD8, LYPLA1, LYPLA2, LYPLAL1, LYRM1, LYRM2, LYRM4, LYRM7, LYRM9, LYSET, LYSMD1, LYSMD2, LYSMD3, LYSMD4, LYST,
LYZ, LZIC, LZTFL1, LZTR1, LZTS1, LZTS2, LZTS3, M1AP, M6PR, MAB21L1, MAB21L3, MAB21L4, MACC1, MACF1, MACIR, MACO1, MACROD1, MACROD2, MACROH2A1, MACROH2A2, MAD1L1, MAD2L1, MAD2L1BP, MAD2L2, MADCAM1,
MADD, MAEA, MAEL, MAF, MAF1, MAFA, MAFB, MAFF, MAFG, MAFK, MAG, MAGEA12, MAGEB10, MAGEB18, MAGEB3, MAGED1, MAGED2, MAGEE1, MAGEE2, MAGEF1, MAGEH1, MAGEL2, MAGI1, MAGI2, MAGI3,
MAGIX, MAGOH, MAGOHB, MAGT1, MAIP1, MAJIN, MAK, MAK16, MAL, MAL2, MALL, MALRD1, MALSU1, MALT1, MAMDC4, MAML1, MAML2, MAML3, MAMLD1, MAMSTR, MAN1A1, MAN1A2, MAN1B1, MAN1C1, MAN2A1,
MAN2A2, MAN2B1, MAN2B2, MAN2C1, MANBA, MANBAL, MANEA, MANEAL, MANF, MANSC1, MANSC4, MAOA, MAOB, MAP1A, MAP1B, MAP1LC3A, MAP1LC3B, MAP1S, MAP2, MAP2K1, MAP2K2, MAP2K3, MAP2K4, MAP2K5, MAP2K6,
MAP2K7, MAP3K1, MAP3K10, MAP3K11, MAP3K12, MAP3K13, MAP3K14, MAP3K15, MAP3K19, MAP3K2, MAP3K20, MAP3K21, MAP3K3, MAP3K4, MAP3K5, MAP3K6, MAP3K7, MAP3K7CL, MAP3K8, MAP3K9, MAP4, MAP4K1, MAP4K2, MAP4K3, MAP4K4,
MAP4K5, MAP6, MAP6D1, MAP7, MAP7D1, MAP7D3, MAP9, MAPDA, MAPK1, MAPK10, MAPK11, MAPK12, MAPK13, MAPK14, MAPK15, MAPK1IP1L, MAPK3, MAPK4, MAPK6, MAPK7, MAPK8, MAPK8IP1, MAPK8IP2, MAPK8IP3, MAPK9,
MAPKAP1, MAPKAPK2, MAPKAPK3, MAPKAPK5, MAPKBP1, MAPRE1, MAPRE2, MAPRE3, MAPT, MARCHF10, MARCHF2, MARCHF3, MARCHF4, MARCHF5, MARCHF6, MARCHF7, MARCHF8, MARCHF9, MARCKS, MARCKSL1, MARF1, MARK1, MARK2, MARK3, MARK4,
MARS1, MARS2, MARVELD1, MARVELD2, MARVELD3, MASP1, MASP2, MAST1, MAST2, MAST3, MAST4, MASTL, MAT1A, MAT2A, MAT2B, MATCAP1, MATCAP2, MATK, MATN1, MATN2, MATN3, MATN4, MATR3, MAU2, MAVS,
MAX, MAZ, MB, MB21D2, MBD1, MBD2, MBD3, MBD3L1, MBD4, MBD5, MBD6, MBIP, MBL2, MBLAC2, MBNL1, MBNL2, MBNL3, MBOAT1, MBOAT2, MBOAT7, MBP, MBTD1, MBTPS1, MBTPS2, MC1R,
MC2R, MC3R, MC4R, MC5R, MCAM, MCAT, MCC, MCCC1, MCCC2, MCCD1, MCEE, MCEMP1, MCF2L, MCF2L2, MCFD2, MCIDAS, MCL1, MCM10, MCM2, MCM3, MCM3AP, MCM4, MCM5, MCM6, MCM7,
MCM8, MCM9, MCMBP, MCMDC2, MCOLN1, MCOLN2, MCOLN3, MCPH1, MCRIP1, MCRIP2, MCRS1, MCTP1, MCTP2, MCTS1, MCU, MCUB, MCUR1, MDC1, MDFI, MDFIC, MDGA1, MDGA2, MDH1, MDH1B, MDH2,
MDK, MDM2, MDM4, MDN1, MDP1, ME1, ME2, ME3, MEA1, MEAF6, MEAK7, MECOM, MECP2, MECR, MED1, MED10, MED11, MED12, MED12L, MED13, MED13L, MED14, MED15, MED16, MED17,
MED18, MED19, MED20, MED21, MED22, MED23, MED24, MED25, MED26, MED27, MED28, MED29, MED30, MED31, MED4, MED6, MED7, MED8, MED9, MEF2A, MEF2B, MEF2C, MEF2D, MEFV, MEGF10,
MEGF11, MEGF6, MEGF8, MEGF9, MEI1, MEIG1, MEIKIN, MEIOB, MEIS1, MEIS2, MEIS3, MELK, MELTF, MEMO1, MEN1, MEOX1, MEOX2, MEP1A, MEPCE, MERTK, MESD, MESP1, MEST, MET, METAP1,
METAP1D, METAP2, METRN, METRNL, METTL1, METTL13, METTL14, METTL15, METTL16, METTL17, METTL18, METTL21A, METTL21C, METTL22, METTL23, METTL25, METTL25B, METTL26, METTL27, METTL2A, METTL2B, METTL3, METTL4, METTL5, METTL6,
METTL8, METTL9, MEX3A, MEX3B, MEX3C, MEX3D, MFAP1, MFAP2, MFAP3, MFAP3L, MFAP4, MFAP5, MFF, MFGE8, MFHAS1, MFN1, MFN2, MFNG, MFRP, MFSD1, MFSD11, MFSD12, MFSD2A, MFSD6, MFSD6L,
MFSD8, MGA, MGAT1, MGAT2, MGAT3, MGAT4A, MGAT4B, MGAT4C, MGAT4D, MGAT5, MGAT5B, MGLL, MGME1, MGMT, MGP, MGRN1, MGST1, MGST2, MGST3, MIA2, MIA3, MIB1, MIB2, MICA, MICAL1,
MICAL2, MICAL3, MICALL1, MICALL2, MICB, MICOS10, MICOS10-NBL1, MICOS13, MICU1, MICU2, MICU3, MID1, MID1IP1, MID2, MIDEAS, MIDN, MIEF1, MIEF2, MIEN1, MIER1, MIER2, MIER3, MIF, MIF4GD, MIGA1,
MIGA2, MIIP, MILR1, MIMS1, MIMS2, MINAR1, MINAR2, MINDY1, MINDY2, MINDY3, MINDY4, MINDY4B, MINK1, MINPP1, MIOS, MIOX, MIP, MIPEP, MIPOL1, MIR1915HG, MIR9-1HG, MIS12, MIS18A, MIS18BP1, MISFA,
MISO1, MISP, MISP3, MITD1, MITF, MIX23, MKI67, MKKS, MKLN1, MKNK1, MKNK2, MKRN1, MKRN2, MKRN2OS, MKRN3, MKS1, MKX, MLC1, MLEC, MLF1, MLF2, MLH1, MLH3, MLIP, MLKL,
MLLT1, MLLT10, MLLT11, MLLT3, MLLT6, MLN, MLNR, MLPH, MLST8, MLX, MLXIP, MLXIPL, MLYCD, MMAB, MMACHC, MMADHC, MMD, MMD2, MME, MMEL1, MMGT1, MMP1, MMP10, MMP11, MMP13,
MMP14, MMP15, MMP16, MMP17, MMP2, MMP20, MMP23B, MMP24OS, MMP25, MMP26, MMP27, MMP3, MMP7, MMP9, MMRN1, MMRN2, MMS19, MMS22L, MMUT, MN1, MNAT1, MND1, MNDA, MNMIP1, MNS1,
MNT, MNX1, MOAP1, MOB1A, MOB1B, MOB2, MOB3A, MOB3B, MOB3C, MOB4, MOBP, MOCOS, MOCS1, MOCS2, MOCS3, MOGAT1, MOGAT2, MOGAT3, MOGS, MOK, MON1A, MON1B, MON2, MORC1, MORC2,
MORC3, MORC4, MORF4L1, MORF4L2, MORN1, MORN2, MORN3, MORN4, MORN5, MOSMO, MOSPD1, MOSPD2, MOSPD3, MOV10, MOV10L1, MOXD1, MPC1, MPC1L, MPC2, MPDU1, MPDZ, MPG, MPHOSPH10, MPHOSPH6, MPHOSPH8,
MPHOSPH9, MPI, MPIG6B, MPLKIP, MPND, MPO, MPP1, MPP2, MPP3, MPP4, MPP7, MPPE1, MPPED2, MPRIP, MPST, MPV17, MPV17L, MPV17L2, MPZL1, MPZL2, MPZL3, MR1, MRAP2, MRAS, MRC1,
MRC2, MRE11, MREG, MRFAP1, MRFAP1L1, MRGBP, MRGPRX4, MRI1, MRLN, MRM1, MRM2, MRM3, MRNIP, MRO, MROH1, MROH5, MROH6, MROH7, MROH8, MRPL1, MRPL10, MRPL11, MRPL12, MRPL13, MRPL14,
MRPL15, MRPL16, MRPL17, MRPL18, MRPL19, MRPL2, MRPL20, MRPL21, MRPL22, MRPL23, MRPL24, MRPL27, MRPL28, MRPL3, MRPL30, MRPL32, MRPL33, MRPL34, MRPL35, MRPL36, MRPL37, MRPL38, MRPL39, MRPL4, MRPL40,
MRPL41, MRPL42, MRPL43, MRPL44, MRPL45, MRPL46, MRPL47, MRPL48, MRPL49, MRPL50, MRPL51, MRPL52, MRPL53, MRPL54, MRPL55, MRPL57, MRPL58, MRPL9, MRPS10, MRPS11, MRPS12, MRPS14, MRPS15, MRPS16, MRPS17,
MRPS18A, MRPS18B, MRPS18C, MRPS2, MRPS21, MRPS22, MRPS23, MRPS24, MRPS25, MRPS26, MRPS27, MRPS28, MRPS30, MRPS31, MRPS33, MRPS34, MRPS35, MRPS5, MRPS6, MRPS7, MRPS9, MRRF, MRS2, MRTFA, MRTFB,
MRTO4, MS4A13, MS4A14, MS4A15, MS4A2, MS4A3, MS4A5, MS4A6E, MS4A7, MS4A8, MSANTD2, MSANTD3, MSANTD4, MSC, MSH2, MSH3, MSH5, MSH6, MSI1, MSI2, MSL1, MSL2, MSL3, MSLN, MSLNL,
MSMB, MSMO1, MSMP, MSN, MSRA, MSRB1, MSRB2, MSRB3, MSS51, MST1, MST1R, MSTO1, MSX1, MSX2, MT-ATP6, MT-CO1, MT-CO2, MT-CO3, MT-CYB, MT-ND1, MT-ND2, MT-ND3, MT-ND4, MT-ND4L, MT-ND5,
MT-ND6, MT1B, MT1E, MT1F, MT1M, MT1X, MT2A, MT3, MTA1, MTA2, MTA3, MTAP, MTARC1, MTARC2, MTBP, MTCH1, MTCH2, MTCL1, MTCL2, MTCP1, MTDH, MTERF1, MTERF2, MTERF3, MTERF4,
MTF1, MTF2, MTFMT, MTFP1, MTFR1, MTFR1L, MTFR2, MTG1, MTG2, MTHFD1, MTHFD1L, MTHFD2, MTHFD2L, MTHFR, MTHFS, MTHFSD, MTIF2, MTIF3, MTLN, MTM1, MTMR1, MTMR10, MTMR11, MTMR12, MTMR14,
MTMR2, MTMR3, MTMR4, MTMR6, MTMR7, MTMR8, MTMR9, MTNAP1, MTO1, MTOR, MTPAP, MTPN, MTR, MTRES1, MTREX, MTRF1, MTRF1L, MTRFR, MTRNR2L1, MTRNR2L12, MTRNR2L3, MTRNR2L5, MTRNR2L8, MTRR, MTSS1,
MTSS2, MTTP, MTURN, MTUS1, MTUS2, MTX1, MTX2, MTX3, MUC1, MUC12, MUC13, MUC15, MUC17, MUC19, MUC20, MUC22, MUC3A, MUC5B, MUC6, MUC7, MUCL1, MUL1, MUS81, MUSK, MUTYH,
MVB12A, MVB12B, MVD, MVK, MVP, MX1, MX2, MXD1, MXD3, MXD4, MXI1, MXRA5, MXRA7, MXRA8, MYADM, MYADML2, MYB, MYBBP1A, MYBL1, MYBL2, MYBPC1, MYBPC2, MYBPH, MYBPHL, MYC,
MYCBP, MYCBP2, MYCBPAP, MYCL, MYCN, MYCT1, MYD88, MYDGF, MYEF2, MYEOV, MYF6, MYG1, MYH10, MYH11, MYH14, MYH15, MYH8, MYH9, MYL11, MYL12A, MYL12B, MYL2, MYL3, MYL4, MYL5,
MYL6, MYL6B, MYL9, MYLIP, MYLK, MYLK3, MYLK4, MYNN, MYO10, MYO15A, MYO15B, MYO18A, MYO18B, MYO19, MYO1A, MYO1B, MYO1C, MYO1D, MYO1E, MYO1F, MYO1H, MYO3A, MYO5A, MYO5B, MYO5C,
MYO6, MYO7A, MYO9A, MYO9B, MYOC, MYOCD, MYOCOS, MYOD1, MYOF, MYOM1, MYOM2, MYOM3, MYORG, MYOT, MYOZ1, MYOZ3, MYPN, MYPOP, MYRF, MYRFL, MYRIP, MYSM1, MYT1, MYT1L, MYZAP,
MZB1, MZF1, MZT1, MZT2A, MZT2B, N4BP1, N4BP2, N4BP2L1, N4BP2L2, N4BP3, NAA10, NAA11, NAA15, NAA16, NAA20, NAA25, NAA30, NAA35, NAA38, NAA40, NAA50, NAA60, NAA80, NAAA, NAALADL1,
NAALADL2, NAB1, NAB2, NABP1, NABP2, NACA, NACA2, NACAD, NACC1, NACC2, NADK, NADK2, NADSYN1, NAE1, NAF1, NAGA, NAGK, NAGLU, NAGPA, NAGS, NAIF1, NALCN, NALF1, NALF2, NAMPT,
NANOG, NANOGP8, NANOS1, NANOS3, NANP, NANS, NAP1L1, NAP1L2, NAP1L4, NAPA, NAPB, NAPEPLD, NAPG, NAPSA, NARF, NARS1, NARS2, NASP, NAT1, NAT10, NAT14, NAT16, NAT8, NAT9, NATD1,
NAV1, NAV2, NAV3, NAXD, NAXE, NBAS, NBDY, NBEA, NBEAL1, NBEAL2, NBL1, NBN, NBPF1, NBPF11, NBPF12, NBPF15, NBPF19, NBPF26, NBPF3, NBPF9, NBR1, NCALD, NCAM1, NCAM2, NCAPD2,
NCAPD3, NCAPG, NCAPG2, NCAPH, NCAPH2, NCBP1, NCBP2, NCBP2AS2, NCBP2L, NCBP3, NCCRP1, NCDN, NCEH1, NCF2, NCF4, NCK1, NCK2, NCKAP1, NCKAP1L, NCKAP5, NCKAP5L, NCKIPSD, NCLN, NCMAP, NCOA1,
NCOA2, NCOA3, NCOA4, NCOA5, NCOA6, NCOA7, NCOR1, NCOR2, NCR2, NCR3LG1, NCS1, NCSTN, NDC1, NDC80, NDE1, NDEL1, NDFIP1, NDFIP2, NDN, NDNF, NDOR1, NDP, NDRG1, NDRG2, NDRG3,
NDRG4, NDST1, NDST2, NDST3, NDST4, NDUFA1, NDUFA10, NDUFA11, NDUFA12, NDUFA13, NDUFA2, NDUFA3, NDUFA5, NDUFA6, NDUFA7, NDUFA8, NDUFA9, NDUFAB1, NDUFAF1, NDUFAF2, NDUFAF3, NDUFAF4, NDUFAF5, NDUFAF6, NDUFAF7,
NDUFAF8, NDUFB1, NDUFB10, NDUFB11, NDUFB2, NDUFB3, NDUFB4, NDUFB5, NDUFB6, NDUFB7, NDUFB8, NDUFB9, NDUFC1, NDUFC2, NDUFC2-KCTD14, NDUFS1, NDUFS2, NDUFS3, NDUFS4, NDUFS5, NDUFS6, NDUFS7, NDUFS8, NDUFV1, NDUFV2,
NDUFV3, NEB, NEBL, NECAB1, NECAB2, NECAB3, NECAP1, NECAP2, NECTIN1, NECTIN2, NECTIN3, NECTIN4, NEDD1, NEDD4, NEDD4L, NEDD8, NEDD8-MDP1, NEDD9, NEFH, NEFL, NEFM, NEGR1, NEIL1, NEIL2, NEIL3,
NEK1, NEK10, NEK11, NEK2, NEK3, NEK4, NEK5, NEK6, NEK7, NEK8, NEK9, NELFA, NELFB, NELFCD, NELFE, NELL1, NELL2, NEMF, NEMP1, NEMP2, NENF, NEO1, NES, NET1, NETO1,
NETO2, NEU1, NEU3, NEU4, NEURL1, NEURL1B, NEURL2, NEURL3, NEURL4, NEUROD1, NEUROD4, NEUROD6, NEUROG1, NEUROG2, NEUROG3, NEXMIF, NEXN, NF1, NF2, NFAM1, NFASC, NFAT5, NFATC1, NFATC2, NFATC2IP,
NFATC3, NFATC4, NFE2, NFE2L1, NFE2L2, NFE2L3, NFIA, NFIB, NFIC, NFIL3, NFIX, NFKB1, NFKB2, NFKBIA, NFKBIB, NFKBID, NFKBIE, NFKBIL1, NFKBIZ, NFRKB, NFS1, NFU1, NFX1, NFXL1, NFYA,
NFYB, NFYC, NGDN, NGEF, NGF, NGFR, NGLY1, NGRN, NHEJ1, NHERF1, NHERF2, NHLH1, NHLH2, NHLRC1, NHLRC2, NHLRC3, NHLRC4, NHP2, NHS, NHSL1, NHSL2, NHSL3, NIBAN1, NIBAN2, NIBAN3,
NICN1, NICOL1, NID1, NID2, NIF3L1, NIFK, NIM1K, NIN, NINJ1, NINJ2, NINL, NIP7, NIPA1, NIPA2, NIPAL1, NIPAL2, NIPAL3, NIPAL4, NIPBL, NIPSNAP1, NIPSNAP2, NIPSNAP3A, NIPSNAP3B, NISCH, NIT1,
NIT2, NKAIN1, NKAIN2, NKAIN4, NKAP, NKAPD1, NKAPL, NKD1, NKD2, NKG7, NKIRAS1, NKIRAS2, NKPD1, NKRF, NKTR, NKX1-2, NKX2-1, NKX2-2, NKX2-3, NKX2-8, NKX3-1, NKX3-2, NKX6-1, NKX6-3, NLE1,
NLGN1, NLGN2, NLGN4X, NLK, NLN, NLRC5, NLRP1, NLRP12, NLRP14, NLRP3, NLRP4, NLRP7, NLRP8, NLRX1, NMB, NMBR, NMD3, NME1, NME2, NME3, NME4, NME5, NME6, NME7, NME9,
NMI, NMNAT1, NMNAT2, NMNAT3, NMRAL1, NMRK1, NMRK2, NMT1, NMT2, NMU, NMUR1, NNAT, NNMT, NNT, NOA1, NOAZFP, NOB1, NOC2L, NOC3L, NOC4L, NOCT, NOD1, NOD2, NOG, NOL10,
NOL11, NOL12, NOL3, NOL4, NOL4L, NOL6, NOL7, NOL8, NOL9, NOLC1, NOM1, NOMO1, NOMO2, NOMO3, NONO, NOP10, NOP14, NOP16, NOP2, NOP53, NOP56, NOP58, NOP9, NOPCHAP1, NOS1,
NOS1AP, NOS2, NOS3, NOSIP, NOSTRIN, NOTCH1, NOTCH2, NOTCH2NLA, NOTCH3, NOTO, NOTUM, NOVA1, NOVA2, NOX4, NOX5, NOXA1, NOXO1, NPAS1, NPAS2, NPAS3, NPAS4, NPAT, NPB, NPC1, NPC1L1,
NPC2, NPDC1, NPEPL1, NPEPPS, NPFF, NPFFR1, NPHP1, NPHP3, NPHP4, NPHS1, NPIPB2, NPIPB8, NPL, NPLOC4, NPM1, NPM2, NPM3, NPNT, NPPB, NPPC, NPR1, NPR2, NPR3, NPRL2, NPRL3,
NPSR1, NPTN, NPTX1, NPTX2, NPTXR, NPW, NPY, NPY1R, NPY2R, NPY4R, NPY5R, NQO1, NQO2, NR0B2, NR1D1, NR1D2, NR1H2, NR1H3, NR1H4, NR1I2, NR2C1, NR2C2, NR2C2AP, NR2E3, NR2F1,
NR2F2, NR2F6, NR3C1, NR3C2, NR4A1, NR4A2, NR4A3, NR5A2, NR6A1, NRAP, NRARP, NRAS, NRBF2, NRBP1, NRBP2, NRCAM, NRDC, NRDE2, NREP, NRF1, NRG1, NRG2, NRG4, NRGN, NRIP1,
NRIP3, NRK, NRL, NRM, NRN1, NRN1L, NRP1, NRP2, NRROS, NRSN1, NRSN2, NRTN, NRXN1, NRXN2, NRXN3, NSA2, NSD1, NSD2, NSD3, NSDHL, NSFL1C, NSG1, NSG2, NSL1, NSMAF,
NSMCE1, NSMCE2, NSMCE3, NSMCE4A, NSMF, NSRP1, NSUN2, NSUN3, NSUN4, NSUN5, NSUN6, NSUN7, NT5C, NT5C1A, NT5C2, NT5C3A, NT5C3B, NT5DC1, NT5DC2, NT5DC3, NT5DC4, NT5E, NT5M, NTAN1, NTAQ1,
NTF3, NTF4, NTHL1, NTM, NTMT1, NTMT2, NTN1, NTN3, NTN4, NTN5, NTNG1, NTNG2, NTPCR, NTRK1, NTRK2, NTRK3, NTS, NTSR1, NTSR2, NUAK1, NUAK2, NUB1, NUBP1, NUBP2, NUBPL,
NUCB1, NUCB2, NUCKS1, NUCLEOLIN, NUDC, NUDCD1, NUDCD2, NUDCD3, NUDT1, NUDT10, NUDT11, NUDT12, NUDT13, NUDT14, NUDT15, NUDT16, NUDT16L1, NUDT17, NUDT18, NUDT19, NUDT2, NUDT21, NUDT22, NUDT3, NUDT4,
NUDT4B, NUDT5, NUDT6, NUDT7, NUDT8, NUDT9, NUF2, NUFIP1, NUFIP2, NUMA1, NUMB, NUMBL, NUP107, NUP133, NUP153, NUP155, NUP160, NUP188, NUP205, NUP210, NUP210L, NUP214, NUP35, NUP37, NUP42,
NUP43, NUP50, NUP54, NUP58, NUP62, NUP85, NUP88, NUP93, NUP98, NUPR1, NUS1, NUSAP1, NUTF2, NUTM1, NVL, NWD1, NXF1, NXN, NXNL2, NXPE2, NXPE3, NXPE4, NXPH1, NXPH2, NXPH3,
NXPH4, NXT1, NXT2, NYAP1, NYAP2, NYNRIN, NYX, OAF, OARD1, OAS1, OAS2, OAS3, OASL, OAT, OAZ1, OAZ2, OAZ3, OBI1, OBP2A, OBP2B, OBSCN, OBSCN-AS1, OBSL1, OC90, OCA2,
OCC1, OCEL1, OCIAD1, OCIAD2, OCLN, OCRL, OCSTAMP, ODAD1, ODAD2, ODAD3, ODAD4, ODAM, ODAPH, ODC1, ODF1, ODF2, ODF2L, ODR4, OFCC1, OFD1, OGA, OGDH, OGDHL, OGFOD1, OGFOD2,
OGFOD3, OGFR, OGFRL1, OGG1, OGT, OIP5, OLA1, OLAH, OLFM1, OLFM2, OLFM3, OLFML2A, OLFML2B, OLFML3, OLIG1, OLIG2, OLR1, OMA1, OMG, OMP, ONECUT1, ONECUT2, OOSP1, OOSP2, OOSP3,
OOSP4A, OPA1, OPA3, OPCML, OPHN1, OPLAH, OPN3, OPN5, OPRD1, OPRK1, OPRL1, OPRM1, OPTC, OPTN, OR10AD1, OR10AG1, OR10G4, OR10G7, OR10G8, OR10H3, OR10J5, OR10Q1, OR10S1, OR10X1, OR11G2,
OR13A1, OR13C2, OR13C3, OR13G1, OR13J1, OR14A16, OR1I1, OR1J1, OR1J4, OR1N2, OR2A5, OR2D2, OR2J1, OR2J2, OR2K2, OR2L13, OR2L3, OR2M5, OR2T10, OR3A2, OR4D2, OR4D9, OR4F15, OR4F6, OR4K5,
OR4S1, OR4X1, OR4X2, OR51B5, OR51D1, OR51E1, OR51F2, OR51Q1, OR52A5, OR52N1, OR56A3, OR5AC2, OR5AS1, OR5B17, OR5B21, OR5B3, OR5BS1, OR5D14, OR5D3, OR5I1, OR5K4, OR5M1, OR5M11, OR5M9, OR6B1,
OR6B2, OR6C1, OR6C2, OR6C70, OR6C74, OR6C75, OR6N1, OR6N2, OR7A10, OR7C1, OR8A1, OR8D1, OR8D2, OR8D4, OR8G1, OR8G5, OR8K5, OR9A4, OR9G1, OR9Q1, ORAI1, ORAI2, ORAI3, ORC1, ORC2,
ORC3, ORC4, ORC5, ORC6, ORMDL1, ORMDL2, ORMDL3, OS9, OSBP, OSBP2, OSBPL10, OSBPL11, OSBPL1A, OSBPL2, OSBPL3, OSBPL5, OSBPL6, OSBPL7, OSBPL8, OSBPL9, OSCAR, OSCP1, OSER1, OSGEP, OSGEPL1,
OSGIN1, OSGIN2, OSMR, OSR1, OSR2, OST4, OSTC, OSTF1, OSTM1, OSTN, OTOF, OTOG, OTOGL, OTOP2, OTOR, OTP, OTUB1, OTUB2, OTUD1, OTUD3, OTUD4, OTUD5, OTUD6B, OTUD7A, OTUD7B,
OTULIN, OTULINL, OTX1, OVCA2, OVCH1, OVGP1, OVOL1, OVOL2, OXA1L, OXCT1, OXLD1, OXNAD1, OXR1, OXSM, OXSR1, OXT, OXTR, P2RX2, P2RX3, P2RX4, P2RX5, P2RX6, P2RX7, P2RY1, P2RY11,
P2RY12, P2RY13, P2RY14, P2RY2, P2RY6, P2RY8, P3H1, P3H2, P3H3, P3H4, P4HA1, P4HA2, P4HA3, P4HB, P4HTM, PA2G4, PAAF1, PAAT, PABIR1, PABIR2, PABIR3, PABPC1, PABPC1L, PABPC4, PABPC4L,
PABPN1, PACC1, PACRG, PACRGL, PACS1, PACS2, PACSIN1, PACSIN2, PACSIN3, PADI1, PADI2, PADI3, PADI4, PADI6, PAEP, PAF1, PAFAH1B1, PAFAH1B2, PAFAH1B3, PAFAH2, PAG1, PAGE4, PAGE5, PAGR1, PAH,
PAICS, PAIP1, PAIP2, PAIP2B, PAK1, PAK1IP1, PAK2, PAK3, PAK4, PAK5, PAK6, PALB2, PALD1, PALLD, PALM, PALM2AKAP2, PALM3, PALMD, PALS1, PALS2, PAM, PAM16, PAMR1, PAN2, PAN3,
PANK1, PANK2, PANK3, PANK4, PANO1, PANX1, PANX2, PAOX, PAPLN, PAPOLA, PAPOLG, PAPPA, PAPPA2, PAPSS1, PAPSS2, PAQR3, PAQR4, PAQR5, PAQR6, PAQR7, PAQR8, PAQR9, PARD3, PARD3B, PARD6A,
PARD6B, PARD6G, PARG, PARK7, PARL, PARM1, PARN, PARP1, PARP10, PARP11, PARP12, PARP14, PARP15, PARP16, PARP2, PARP3, PARP4, PARP6, PARP8, PARP9, PARPBP, PARS2, PARVA, PARVB, PASK,
PATE2, PATE3, PATJ, PATL1, PATL2, PATZ1, PAWR, PAX2, PAX5, PAX6, PAX8, PAX9, PAXBP1, PAXIP1, PAXX, PBDC1, PBK, PBLD, PBOV1, PBRM1, PBX1, PBX2, PBX3, PBX4, PBXIP1,
PC, PCBD1, PCBD2, PCBP1, PCBP2, PCBP3, PCBP4, PCCA, PCCB, PCDH1, PCDH10, PCDH11X, PCDH12, PCDH15, PCDH17, PCDH18, PCDH19, PCDH7, PCDH9, PCDHA1, PCDHA13, PCDHA2, PCDHA3, PCDHA4, PCDHA5,
PCDHA8, PCDHAC1, PCDHAC2, PCDHB1, PCDHB10, PCDHB11, PCDHB12, PCDHB13, PCDHB15, PCDHB16, PCDHB2, PCDHB3, PCDHB4, PCDHB5, PCDHB6, PCDHB7, PCDHB8, PCDHB9, PCDHGA1, PCDHGA10, PCDHGA12, PCDHGA2, PCDHGA3, PCDHGA6, PCDHGA7,
PCDHGA8, PCDHGB1, PCDHGB2, PCDHGB3, PCDHGB5, PCDHGC3, PCDHGC5, PCED1A, PCED1B, PCF11, PCGF1, PCGF2, PCGF3, PCGF5, PCGF6, PCID2, PCIF1, PCK1, PCK2, PCLAF, PCLO, PCM1, PCMT1, PCMTD1, PCMTD2,
PCNA, PCNP, PCNT, PCNX1, PCNX2, PCNX3, PCNX4, PCOLCE, PCOLCE2, PCP4, PCP4L1, PCSK1, PCSK1N, PCSK2, PCSK4, PCSK5, PCSK6, PCSK7, PCSK9, PCTP, PCYOX1, PCYOX1L, PCYT1A, PCYT2, PDAP1,
PDCD1, PDCD10, PDCD11, PDCD1LG2, PDCD2, PDCD2L, PDCD4, PDCD5, PDCD6, PDCD6IP, PDCD7, PDCL, PDCL3, PDE10A, PDE11A, PDE12, PDE1B, PDE1C, PDE2A, PDE3A, PDE3B, PDE4A, PDE4B, PDE4C, PDE4D,
PDE4DIP, PDE5A, PDE6A, PDE6B, PDE6D, PDE7A, PDE7B, PDE8A, PDE8B, PDE9A, PDF, PDGFA, PDGFB, PDGFC, PDGFD, PDGFRA, PDGFRB, PDHA1, PDHA2, PDHB, PDHX, PDIA2, PDIA3, PDIA4, PDIA5,
PDIA6, PDIK1L, PDK1, PDK2, PDK3, PDK4, PDLIM1, PDLIM2, PDLIM3, PDLIM4, PDLIM5, PDLIM7, PDP1, PDP2, PDPK1, PDPN, PDPR, PDRG1, PDS5A, PDS5B, PDSS1, PDSS2, PDXDC1, PDXK, PDXP,
PDYN, PDZD11, PDZD2, PDZD4, PDZD7, PDZD8, PDZD9, PDZK1, PDZK1IP1, PDZRN3, PDZRN4, PEA15, PEAK1, PEAR1, PEBP1, PEBP4, PECAM1, PECR, PEDS1, PEDS1-UBE2V1, PEF1, PEG10, PELI1, PELI2, PELI3,
PELO, PELP1, PEMT, PENK, PEPD, PER1, PER2, PER3, PERCC1, PERM1, PERP, PES1, PET100, PET117, PEX1, PEX10, PEX11A, PEX11B, PEX11G, PEX12, PEX13, PEX14, PEX16, PEX19, PEX2,
PEX26, PEX3, PEX39, PEX5, PEX5L, PEX6, PEX7, PF4, PFAS, PFDN1, PFDN2, PFDN4, PFDN5, PFDN6, PFKFB1, PFKFB2, PFKFB3, PFKFB4, PFKL, PFKM, PFKP, PFN1, PFN2, PFN3, PFN4
